GO0045944 positive regulation of transcription from rna polymerase ii promoter
Rattus norvegicus, miEAA, miRWalk GO mature

microRNAs (39):
- rno-let-7a-5p
- rno-miR-1-3p
- rno-miR-124-3p
- rno-miR-130a-3p
- rno-miR-133a-3p
- rno-miR-133b-3p
- rno-miR-145-5p
- rno-miR-146a-5p
- rno-miR-182
- rno-miR-18a-5p
- rno-miR-190a-5p
- rno-miR-200a-3p
- rno-miR-200b-3p
- rno-miR-200c-3p
- rno-miR-206-3p
- rno-miR-214-3p
- rno-miR-23b-3p
- rno-miR-24-3p
- rno-miR-27a-3p
- rno-miR-27b-3p
- rno-miR-290
- rno-miR-29a-3p
- rno-miR-30a-5p
- rno-miR-30b-5p
- rno-miR-30c-5p
- rno-miR-30d-5p
- rno-miR-30e-5p
- rno-miR-31a-5p
- rno-miR-320-3p
- rno-miR-338-3p
- rno-miR-34a-5p
- rno-miR-382-5p
- rno-miR-383-5p
- rno-miR-429
- rno-miR-450a-5p
- rno-miR-494-3p
- rno-miR-499-5p
- rno-miR-96-5p
- rno-miR-9a-5p
